mitotic spindle microtubule
Xenopus laevis, Gene Ontology annotations

Any microtubule that is part of a mitotic spindle; anchored at one spindle pole.

Identifier: GO:1990498
Parent terms: is a spindle microtubule; part of mitotic spindle
Aspect: cellular component
Evidence codes: ISS sequence or structural similarity

Genes annotated directly (3):
- haus3l.L (HAUS augmin like complex subunit 3 like L homeolog): located in, ISS
- tubg1.L (tubulin gamma 1 L homeolog): located in, ISS
- haus8.L (HAUS augmin like complex subunit 8 L homeolog): located in, ISS
